Organism: Drosophila melanogaster
Source: FlyBase gene groups

Members (4):
Nelf-A, NELF-B, Nelf-E, TH1

Gene group: Negative elongation factor (NELF)
Identifier: FBgg0001727
Parent terms: subgroup of Transcription elongation factor complexes (TEFC)
